Lcor
Mus musculus, miEAA, miRTarBase mature

microRNAs (5):
mmu-miR-136-5p, mmu-miR-155-5p, mmu-miR-758-3p, mmu-miR-15a-5p, mmu-let-7b-5p
